Organism: Homo sapiens
Source: Enrichr library DGIdb Drug Targets 2024
Set type: protein targets of a drug or compound
Resource: https://dgidb.org/

Genes (95):
IRS1, HBB, SELE, CYP2C8, EXO1, ATRX, COLEC10, MSH6, CXCL8, RBX1, CYP2C19, OR10AE3P, CBR3, CBR1, PIK3R2, SCN1A, BRAF, CYP1B1, INSR, ENOSF1, KLC3, TYMP, ABCC5, REV3L, FGFR2,
DKK1, KLC1, IGF2BP2, NLGN1, TMEM167A, RALBP1, CYP4X1, MTHFR, NRAS, GNAS, RGS5, TYMS, MECP2, CSPG4, WNT5B, DPYD, SMAD4, GNL3, HMMR, ABCC2, LGR5, PTEN, TP53, PPP2R5D, MAP2K1,
GCKR, SLC19A1, PDGFRB, ABCC1, IGFBP3, CYP3A4, KEAP1, DLG5, PMS2, CYP19A1, CD274, MEGF11, OSGEP, SLC22A16, GALNT14, MSH2, CCNK, PARD3B, NOS1, CHN2, PSMB3P1, EGFR, TP53AIP1, KCNQ1, XRCC3,
ATM, CCND1, ALDH3A1, KRAS, MUTYH, PERP, FGFR4, CDKN1A, MLH1, FOXO1, AURKA, TWIST1, TYMSOS, NT5C1A, TOP2A, APEX1, UPB1, CYP2A6, ABCC4, HSPA5

Set: FLUOROURACIL
